Organism: Homo sapiens
Source: Harmonizome dataset HMDB Metabolites of Enzymes
Set type: metabolite
Association: protein-metabolite associations by manual literature curation
Measurement: association by literature curation

Genes (77):
ABCB4 APOA5 ARFGAP1 ATP10A ATP10B ATP10D ATP11A ATP11B ATP11C ATP8A1 ATP8A2 ATP8B1 ATP8B2 ATP8B3 ATP8B4 ATP9A BDH1 CEPT1 CHKA CHPT1 CLC LCAT LPCAT1 LPCAT2 LPCAT3
LRAT LYPLA1 LYPLA2 MOGAT2 PCTP PCYT1A PCYT1B PEBP1 PEBP4 PEMT PITPNA PITPNB PITPNM1 PITPNM2 PITPNM3 PLA2G10 PLA2G12A PLA2G12B PLA2G15 PLA2G1B PLA2G2A PLA2G2C PLA2G2D PLA2G2E PLA2G2F
PLA2G3 PLA2G4A PLA2G4B PLA2G4C PLA2G4D PLA2G4E PLA2G4F PLA2G5 PLA2G6 PLB1 PLCD3 PLD1 PLD2 PLD3 PLD4 PLD6 PLSCR1 PLSCR2 PLSCR3 PLSCR4 PLSCR5 PLTP PNPLA6 PTDSS1 SCGB1A1
SGMS1 SGMS2

Gene list: PC(18:1(11Z)/18:0)
Link: http://www.hmdb.ca/metabolites/HMDB08069
